# vomeronasal branch of olfactory I nerve

Organism: Mus musculus
Source: Alliance of Genome Resources curated wild-type expression
Aspect: anatomical structure

Genes expressed here (12):
- Prph (peripherin): (TS22, immunohistochemistry) PMID:21059704; (TS22, immunohistochemistry) PMID:26441494
- Plxna1 (plexin A1): (TS28, immunohistochemistry) PMID:11241833; (TS24, immunohistochemistry) PMID:11241833
- Elavl3 (ELAV like RNA binding protein 3): (TS21, immunohistochemistry) PMID:23862023
- Nrp2 (neuropilin 2): (TS22, immunohistochemistry) PMID:21059704
- Tubb3 (tubulin, beta 3 class III): (TS21, immunohistochemistry) PMID:23862023
- Ncam1 (neural cell adhesion molecule 1): (TS23, immunohistochemistry) PMID:9880599; (TS22, immunohistochemistry) PMID:9880599
- Elavl4 (ELAV like RNA binding protein 4): (TS21, immunohistochemistry) PMID:23862023
- Sox10 (SRY (sex determining region Y)-box 10): (TS21, RNA in situ) PMID:23862023
- Gnrh1 (gonadotropin releasing hormone 1): (TS21, immunohistochemistry) PMID:7813040; (TS22, immunohistochemistry) PMID:26441494
- Uchl1 (ubiquitin carboxy-terminal hydrolase L1): (TS21, immunohistochemistry) PMID:12270041; (TS25, immunohistochemistry) PMID:12270041; 4 more
- Nrp1 (neuropilin 1): (TS22, immunohistochemistry) PMID:21059704
- Nos1 (nitric oxide synthase 1, neuronal): (TS26, immunohistochemistry) PMID:12270041; (TS24, immunohistochemistry) PMID:12270041; 2 more

Identifier: EMAPA:36661
Parent terms: part of olfactory nerve
